Organism: Homo sapiens
Source: Harmonizome dataset GlyGen Glycosylated Proteins
Set type: glycan
Association: protein-ligand (chemical) associations curated from protein association studies
Measurement: association by literature curation

Genes (11):
PROC, EGFR, THPO, FSHB, ITGA5, PLAT, EPO, UMOD, CGA, ITGB1, F8

Set: G94531EZ
Link: https://glygen.org/glycan/G94531EZ
